microRNA set: Fam102a
Species: Mus musculus
Database: miEAA, NPInter mature

microRNAs (16):
mmu-miR-184-3p, mmu-miR-103-3p, mmu-miR-15b-5p, mmu-miR-16-5p, mmu-miR-500-3p, mmu-miR-362-5p, mmu-miR-503-5p, mmu-miR-6342, mmu-miR-6419, mmu-miR-322-5p, mmu-miR-497a-5p, mmu-miR-107-3p, mmu-miR-1907, mmu-miR-195a-5p, mmu-miR-6353, mmu-miR-15a-5p
